# peri-implant disease

Organism: Xenopus tropicalis
Source: Alliance of Genome Resources disease annotations
Evidence codes: IEA electronic annotation

A periodontal disease affecting the structures surrounding and supporting dental implants.

Associated genes (4):
- bpi (bactericidal permeability increasing protein (provisional)): marker via orthology, IEA based on Lbp (Rno)
- bpi5 (bactericidal permeability increasing protein 5): marker via orthology, IEA based on Lbp (Rno)
- bpil (bactericidal permeability increasing protein like): marker via orthology, IEA based on Lbp (Rno)
- sod3 (superoxide dismutase 3): marker via orthology, IEA based on Sod3 (Rno)

Further genes annotated to more specific terms (2):
- brinp3 (bone morphogenetic protein/retinoic acid inducible neural-specific 3)
- ccr2 (chemokine (C-C motif) receptor 2)

Identifier: DOID:0070768
Parent terms: is a periodontal disease
Child terms with annotated genes: peri-implantitis (2)
